Organism: Homo sapiens
Source: Harmonizome dataset Pathway Commons Protein-Protein Interactions
Set type: interacting protein
Association: protein-protein associations from low-throughput or high-throughput protein-protein interaction data
Measurement: association by data aggregation

Genes (30):
RPA2 CRY1 BCLAF1 KDM3A UBC PRDX1 YWHAG RPA3 CUL2 YWHAQ PCMTD1 TCEAL4 SFN RPA1 USP11 YWHAZ YWHAE UHRF1 FEM1A PDCD5 FEM1C APP USP7 YWHAH GMPS
ELOC TIMELESS YWHAB TCEAL1 TCEAL2

Gene list: TIPIN
TIMELESS interacting protein. The protein encoded by this gene is part of the replisome complex, a group of proteins that support DNA replication. It binds TIM, which is involved in circadian rhythm regulation, and aids in protecting cells against DNA damage and stress. Two pseudogenes and two transcript variants encoding different isoforms have been found for this gene. [provided by RefSeq, Jul 2014] (NCBI Entrez Gene Database, 54962)
Link: http://www.ncbi.nlm.nih.gov/gene/54962
